Organism: Homo sapiens
Source: Harmonizome dataset HMDB Metabolites of Enzymes
Set type: metabolite
Association: protein-metabolite associations by manual literature curation
Measurement: association by literature curation

Genes (34):
- APOE (apolipoprotein E)
- LIPA (lipase A, lysosomal acid type)
- PNLIP (pancreatic lipase)
- PNLIPRP2 (pancreatic lipase related protein 2 (gene/pseudogene))
- LIPG (lipase G, endothelial type)
- APOA5 (apolipoprotein A5)
- DGAT2 (diacylglycerol O-acyltransferase 2)
- CETP (cholesteryl ester transfer protein)
- LPL (lipoprotein lipase)
- PLB1 (phospholipase B1)
- CEL (carboxyl ester lipase)
- CPT1B (carnitine palmitoyltransferase 1B)
- APOA1 (apolipoprotein A1)
- DGAT1 (diacylglycerol O-acyltransferase 1)
- CPT1A (carnitine palmitoyltransferase 1A)
- MOGAT1 (monoacylglycerol O-acyltransferase 1)
- CD36 (CD36 molecule (CD36 blood group))
- LIPE (lipase E, hormone sensitive type)
- LIPF (lipase F, gastric type)
- PNPLA3 (patatin like domain 3, 1-acylglycerol-3-phosphate O-acyltransferase)
- CPT2 (carnitine palmitoyltransferase 2)
- APOA4 (apolipoprotein A4)
- MTTP (microsomal triglyceride transfer protein)
- CES1 (carboxylesterase 1)
- LIPC (lipase C, hepatic type)
- MOGAT2 (monoacylglycerol O-acyltransferase 2)
- PNLIPRP1 (pancreatic lipase related protein 1)
- MOGAT3 (monoacylglycerol O-acyltransferase 3)
- SLC27A1 (solute carrier family 27 member 1)
- MGLL (monoglyceride lipase)
- PNPLA4 (patatin like domain 4, phospholipase and triacylglycerol lipase)
- APOB (apolipoprotein B)
- P4HB (prolyl 4-hydroxylase subunit beta)
- APOC3 (apolipoprotein C3)

Gene set: TG(14:0/20:2n6/22:5(7Z,10Z,13Z,16Z,19Z))
Link: http://www.hmdb.ca/metabolites/HMDB42598
